Organism: Xenopus laevis
Source: Gene Ontology annotations
Aspect: molecular function
Evidence codes: IEA electronic annotation

Genes annotated directly (2):
- pggt1b.S: enables, IEA
- pggt1b.L: enables, IEA

Further genes annotated to more specific terms (5):
- rabggta.S
- rabggta.L
- fnta.S (farnesyltransferase, CAAX box, subunit alpha S homeolog)
- rabggtb.S
- rabggtb.L

GO term: protein geranylgeranyltransferase activity
Catalysis of the covalent addition of a geranylgeranyl (20-carbon isoprenoid) group via thioether linkages to a cysteine residue at or near the C terminus of a protein.
Identifier: GO:0004661
Synonyms: protein-cysteine geranylgeranyltransferase activity
Parent terms: is a protein prenyltransferase activity
Child terms with annotated genes: CAAX-protein geranylgeranyltransferase activity (3); Rab geranylgeranyltransferase activity (4)
